Aspergillus avenaceus: curated Gene Ontology annotations
Source: UniProt-GOA
Evidence codes: EXP inferred from experiment

alanine racemase activity (molecular function, GO:0008784)
- aveF (Alanine racemase aveF): enables, EXP PMID:40387549
